# genomes

Organism: Homo sapiens
Source: Harmonizome dataset GeneRIF Biological Term Annotations
Set type: biological term
Association: gene-biological term associations from literature-supported statements describing functions of genes
Measurement: association by literature curation

Genes (57):
ADAR, APOBEC3C, APOBEC3G, APOBEC3H, ATR, ATRX, BAX, BRCA1, BRD4, CDC25A, CEBPB, CHEK1, CIC, CMKLR2-AS, DAXX, DDX6, EGR2, FAM20A, FAM86B2, GNRHR, H2BC21, H4C14, HDAC1, HDAC2, HEXB,
HIF1A, HSPA8, IFNB1, ISG15, KDM4B, L1RE1, MYO1A, NBN, ODAM, OGG1, PML, POTEB, PTBP1, RBM8A, RIGI, RPA1, SERPINA1, SERPINA6, SRF, STT3B, SUV39H1, TIPE1, TLR7, TNF, TNFRSF1A,
TP53, TPSAB1, TPSB2, TUBB7P, USP17L2, ZBP1, ZSWIM6
